# ZNF529 (zinc finger protein 529)

Organism: Homo sapiens
Source: ChEA3 tissue library, prostate
Content: genes co-expressed with the factor in samples of this tissue

Co-expressed genes (300):
ZNF280D, ZNF345, ZNF493, ZFP14, LRP2BP, BMS1P1, ZNF891, DMAC2L, TEX9, ZNF506, ZNF611, NPAP1, CTD-2554C21.2, KRABD5, B4GALNT2, POLR1HASP, ZNF268, ZNF431, POU5F2, ZNF382, ZNF141, ZNF154, ZNF546, RP11-226E21.4, ZC3H6,
WHAMMP3, FAM47E, SBF2, MPV17L, USP49, INO80D, ZNF667, LRRC37BP1, TIGD1, NOTCH2NLA, INTS6, FAM221A, ZNF708, PUS7L, CTD-2245F17.3, TET2, TMEM161B, ZNF383, TAB3, ZNF37A, HYCC2, GCC2, SUZ12P1, LRRC37B, ZNF283,
N4BP2L2, ZNF549, ABRAXAS1, ZNF780B, SMAD2, ZNF233, ZNF790, CCDC171, TAOK1, ZNF808, EFHC1, HLA-DQA1, EPC1, ZNF470, ZNF773, ABCA9, ASPA, CECR7, GPATCH2L, MBD5, DLEU1, ZNF793, HLA-L, DPY19L3, AP000769.1,
ZNF26, ZNF573, ZNF626, HOOK3, ZNF562, ZNF426, BCLAF3, LHFPL5, DTWD1, GTF2IP7, THAP6, ATAD2B, ZNF333, ZDHHC15, TPTEP1, CA5B, ZNF43, ARIH1, ZNF519, TSPAN10, RP11-308D16.2, ZNF85, MYO9A, UBN2, KCNJ13,
ZNF442, PIAS2, PARP8, HMBOX1, PLEKHA5, SHPRH, NOPCHAP1, ERVW-1, STX17, NXNL2, ZNF674, ZNF417, ZNF559-ZNF177, MED28, ZNF37BP, LRCH3, SCAI, FBXL20, ADAM32, CTD-2311M21.2, ZNF224, GK5, DDHD1, DET1, ZNF548,
GPR155, GOLGA2P5, SLC60A2, PHC3, FGF13, KANSL1L, ANKRD36, LINC00680, ZNF566, BAZ2B, RP11-453N18.1, RPAP2, CAPS2, ZNF528, IGFL4, WHAMMP2, SMIM8, C12orf76, CCDC122, CLN5, REL, NKTR, KATNAL2, RP11-124L9.2, CCDC125,
LRRC37A3, CATSPER2, RP11-646I6.3, HAPSTR1, ERV3-1, ZNF585A, ZSCAN30, ZNF347, FRK, PCDHA4, PPP2R2B, SPEF2, TIAM2, ZBTB37, FAM241A, FRRS1L, SIGLEC10, RSKR, RP11-1023L17.1, NHLRC2, MINDY2, ZNF587B, ZNF44, TPH2, AC002429.5,
FAM9C, SLC35A3, MTO1, SPATA6L, MDM4, N4BP2, CPLANE1, DNAL1, HELB, MIPOL1, SMG1P1, FSIP2, ZNF774, MAGI2, SPATA17, CEP43, ZNF814, ZNF765, TSPAN19, AC092881.1, AGO3, CTD-2026D20.3, RP11-504P24.3, ZBTB20, DYNAP,
INTU, AC024560.3, CFLAR, RP11-9J18.1, PFN1P2, RORA, PLA2R1, EFCAB13, AKR1B15, ZNF621, PAPPA, MACROD2, ALG11, FAM227A, ZNF780A, BRWD1, OLA1P3, ZNF564, RP11-726G1.1, AC073333.1, DPY19L2P2, CDKL5, ATXN3, ACTR3C, TTBK2,
ICA1L, LRRTM2, TBCK, ZNF117, USP3, TPTE2P2, AC156455.2, CCDC66, GPALPP1, ZNF33B, WDPCP, ZNF670-ZNF695, ARL17B, RGPD5, TYW5, MTRFR, KYNU, SUGT1, ZDHHC21, SCIMP, SMG1, FAM153B, FRA10AC1, ZNF587, RP11-33B1.1,
LRRN3, FNTA, ZBTB25, CARINH, RP11-307A17.2, ZNF264, REV3L, SPDYE1, ZNF254, GALR1, CCSER1, NEDD4, SFT2D2, KLRD1, SLFN12L, TRIM72, VPS13C, ZNF571, ZNF829, ZNF483, NIBAN3, TMC2, C4BPB, EFCAB6, KIAA0825,
ZNF527, CCDC30, SLITRK5, TVP23C, ZNF788P, RP11-153M7.3, PLEKHM3, DIP2C-AS1, HTN1, ZNF586, SLC27A5, KLHL6, ZNF850, AL023806.1, GPLD1, ABCA6, PPP1R9A, ABCA5, ARHGAP15, ZNF557, ZNF440, CSPG4P12, TCAF2, AMN1, ZNF813
